Set: lbp
Species: Homo sapiens
Database: Harmonizome dataset GeneRIF Biological Term Annotations
Description: lipopolysaccharide binding protein. The protein encoded by this gene is involved in the acute-phase immunologic response to gram-negative bacterial infections. Gram-negative bacteria contain a glycolipid, lipopolysaccharide (LPS), on their outer cell wall. Together with bactericidal permeability-increasing protein (BPI), the encoded protein binds LPS and interacts with the CD14 receptor, probably playing a role in regulating LPS-dependent monocyte responses. Studies in mice suggest that the encoded protein is necessary for the rapid acute-phase response to LPS but not for the clearance of LPS from circulation. This protein is part of a family of structurally and functionally related proteins, including BPI, plasma cholesteryl ester transfer protein (CETP), and phospholipid transfer protein (PLTP). [provided by RefSeq, Apr 2012] (NCBI Entrez Gene Database, 3929)
Set type: biological term
Association: gene-biological term associations from literature-supported statements describing functions of genes
Measurement: association by literature curation

Genes (20):
IL1RN, CD14, CYP11A1, IL22, RPSA, CXCL8, TLR2, IL1A, TLR4, TLR1, HFE, MTHFR, LBP, HNF4A, IL6, IL1B, CRP, TNF, SPARC, LY96
